Gene list: Townes-Brocks syndrome
Species: Homo sapiens
Database: Enrichr library Rare Diseases AutoRIF ARCHS4 Predictions
Set type: genes associated with a disease
Resource: https://amp.pharm.mssm.edu/geneshot/

Genes (200):
AASS, ABHD12B, ADAMTS7, ADGRA3, ADGRL2, ADH5, AFDN, AIF1L, AK4, ALDH7A1, ANOS1, ARHGEF10, ARMCX2, BCAT1, BEX3, BMPR1A, C13orf42, CACHD1, CALU, CBX1, CBX2, CBX5, CDC25A, CDCA2, CDH2,
CDK2AP1, CECR2, CHD7, CHEK1, CLDN6, CLIC4, CNN3, COL4A5, CRIPTO, CSRP2, CTBP2, DBN1, DHX33, DNMT3B, DPPA4, ENAH, EXTL2, FBN3, FBXL7, FERMT2, FGD1, FGFR1, FKBP3, FRAS1, FSTL1,
FZD2, FZD7, G3BP1, GINS1, GJC1, GLDC, GLI2, GMNN, GPC4, GPR176, GPX8, GULP1, H2AZ1, HACD3, HELLS, HHLA1, HIP1, HMGA2, HMGB1, HMGB3, HNRNPA0, HNRNPA1, HNRNPA2B1, IDH1, IGDCC3,
IGF2BP1, IGF2BP2, IGF2BP3, IL17RD, IPO5, KHDRBS1, KIRREL1, KLHL23, KNOP1, L1TD1, LAPTM4B, LDHB, LIN28A, LIN28B, LOC102724560, LRP6, LRRN1, MAD2L1, MAGI1, MARCKSL1, MDK, MEST, MEX3D, MFAP2, MID1,
MIS18A, MPDZ, MSH2, MTA3, MYH10, NAP1L1, NASP, NAV2, NECTIN3, NFATC4, NLGN2, NLGN4X, NLN, NONO, NPM1, NR6A1, NT5DC2, NUCKS1, NXN, PAICS, PHC1, PIMREG, PLEKHA8, PODXL, POLR3G,
POU5F1, PRDM14, PSAT1, PSIP1, PTK7, PTPN13, PTPN14, PTPRG, PXDN, QSER1, RAD51AP1, RAI14, RAN, RBPMS, RBPMS2, RCOR2, RND2, RRAS2, SALL1, SALL2, SALL4, SEMA6A, SEPHS1, SEPTIN10, SEPTIN11,
SEPTIN2, SERPINH1, SFRP1, SH3BP4, SH3PXD2B, SINHCAF, SLC16A1, SLC7A3, SMARCC1, SMC3, SMO, SNX7, SPDL1, SUMO2, TCEAL9, TCF7L1, TEAD1, TEAD2, TENM3, TERF1, TET1, TJP1, TMEM47, TMEM97, TMEM98,
TRIM24, TRIM71, TSPAN6, TUBB, UBFD1, UGP2, USP44, VANGL2, VRTN, WDHD1, WWC2, XRCC5, YAP1, YES1, YWHAE, ZFP42, ZIC2, ZIC3, ZIC5, ZNF281, ZNF423, ZNF462, ZNF532, ZNF618, ZSCAN10
